microRNA set: Peripheral nerve injuries
Species: Rattus norvegicus
Database: miEAA, MNDR precursor

microRNAs (75):
rno-let-7d, rno-let-7i, rno-mir-1, rno-mir-100, rno-mir-101a, rno-mir-101b, rno-mir-106b, rno-mir-130a, rno-mir-132, rno-mir-133a, rno-mir-133b, rno-mir-134, rno-mir-139, rno-mir-141, rno-mir-142, rno-mir-143, rno-mir-144, rno-mir-145, rno-mir-146a, rno-mir-146b, rno-mir-155, rno-mir-181a-1, rno-mir-183, rno-mir-187, rno-mir-188,
rno-mir-18a, rno-mir-192, rno-mir-193b, rno-mir-195, rno-mir-19a, rno-mir-206, rno-mir-20b, rno-mir-21, rno-mir-212, rno-mir-214, rno-mir-221, rno-mir-222, rno-mir-223, rno-mir-26b, rno-mir-296, rno-mir-29a, rno-mir-300, rno-mir-30c-1, rno-mir-30c-2, rno-mir-324, rno-mir-325, rno-mir-33, rno-mir-335, rno-mir-337, rno-mir-339,
rno-mir-345, rno-mir-34b, rno-mir-3559, rno-mir-3583, rno-mir-374, rno-mir-376b, rno-mir-377, rno-mir-380, rno-mir-381, rno-mir-382, rno-mir-383, rno-mir-410, rno-mir-411, rno-mir-455, rno-mir-493, rno-mir-499, rno-mir-500, rno-mir-505, rno-mir-532, rno-mir-539, rno-mir-541, rno-mir-551b, rno-mir-672, rno-mir-758, rno-mir-96
